# Idiopathic Generalized Epilepsy

Organism: Homo sapiens
Source: Rat Genome Database disease ontology annotations
Evidence codes: EXP inferred from experiment; IAGP association of genotype and phenotype; ISO sequence orthology; ISS sequence or structural similarity

This s a type of epilepsy where seizures originate from both sides of the brain simultaneously, with no identifiable structural abnormality. It is characterized by generalized seizures, including absence, myoclonic, and generalized tonic-clonic seizures. IGE is often considered genetic, with a predisposition to seizures due to genetic factors.

Genes annotated directly (173):
- KMT2D: IAGP from ClinVar PMID:28492532
- SZT2: IAGP from ClinVar PMID:28492532
- SOX5: IAGP from ClinVar PMID:25741868
- SLC13A5: IAGP from ClinVar PMID:32581362
- ECHS1: IAGP from ClinVar PMID:25741868
- STXBP1 (syntaxin binding protein 1): IAGP from ClinVar; IAGP from ClinVar PMID:20887364; IAGP from ClinVar PMID:25741868; 1 more
- H1-4: IAGP from ClinVar PMID:25741868
- UGDH: IAGP from ClinVar PMID:25741868; IAGP from ClinVar PMID:32001716
- KCNT1: IAGP from ClinVar PMID:25741868
- ATP1A2: IAGP from ClinVar PMID:16538223
- UGP2: IAGP from ClinVar PMID:25741868
- CACNA1A (calcium voltage-gated channel subunit alpha1 A): IAGP from ClinVar PMID:10024348; IAGP from ClinVar PMID:10371528; IAGP PMID:11342703; 1 more
- MECP2: IAGP from ClinVar PMID:10814718; IAGP from ClinVar PMID:25741868; IAGP from ClinVar PMID:28186668
- KCTD7: IAGP from ClinVar PMID:28492532; IAGP from ClinVar PMID:32581362
- HCFC1: IAGP from ClinVar PMID:24011988; IAGP from ClinVar PMID:28492532
- GLDC: IAGP from ClinVar PMID:10873393; IAGP from ClinVar PMID:25741868
- ARID1A: IAGP from ClinVar PMID:25741868
- CLDN5: IAGP from ClinVar PMID:25741868
- CYFIP2: IAGP from ClinVar PMID:21107423
- KCNB2: IAGP from ClinVar PMID:25741868
- EIF2B5: IAGP from ClinVar PMID:25741868
- PURA: IAGP from ClinVar PMID:25741868
- PIGB: IAGP from ClinVar PMID:25741868
- PPP3CA: IAGP from ClinVar PMID:25741868
- KCNQ3: IAGP from ClinVar PMID:16883520; IAGP from ClinVar PMID:25741868
- SLC35A2: IAGP from ClinVar; IAGP from ClinVar PMID:25741868
- HNRNPU: IAGP from ClinVar PMID:22678713; IAGP from ClinVar PMID:25741868; IAGP from ClinVar PMID:28815871
- AFG3L2: IAGP from ClinVar PMID:25741868
- TRAPPC9: IAGP from ClinVar PMID:25741868
- SRCAP: IAGP from ClinVar PMID:25433523
- EPHA4: IAGP from ClinVar PMID:25741868
- RYR3: IAGP from ClinVar PMID:16199547; IAGP from ClinVar PMID:17576681; IAGP from ClinVar PMID:25640679; 2 more
- DARS2: IAGP from ClinVar PMID:16199547
- JRK: EXP from CTD PMID:11463517
- DYRK1A: IAGP from ClinVar PMID:25167861; IAGP from ClinVar PMID:25741868
- GRIN2B: IAGP from ClinVar PMID:25741868
- GLS: IAGP from ClinVar PMID:25741868
- CACNA1D: IAGP from ClinVar PMID:25741868
- ATP1A3: IAGP from ClinVar PMID:15260953; IAGP from ClinVar PMID:28492532; IAGP from ClinVar PMID:32581362
- LINS1: IAGP from ClinVar PMID:25741868
- TRIO: IAGP from ClinVar PMID:25741868
- CSNK2A1: IAGP from ClinVar PMID:25741868
- CUL4B: IAGP from ClinVar PMID:25741868
- TUBB2B: IAGP from ClinVar PMID:25741868
- LARP7: IAGP from ClinVar PMID:25741868
- DNM1: IAGP from ClinVar PMID:23781021; ISS from MouseDO
- CHRNA7: EXP from CTD PMID:19136953
- MC4R: IAGP from ClinVar PMID:10199800
- CASR: EXP from CTD; IAGP from ClinVar PMID:25741868
- MORC2: IAGP from ClinVar PMID:25741868
- RORB: IAGP from ClinVar PMID:25741868
- CILK1: IAGP from ClinVar; IAGP from ClinVar PMID:25741868; IAGP from ClinVar PMID:28492532; 1 more
- KCND1: IAGP from ClinVar PMID:25741868
- KCNA3: IAGP from ClinVar PMID:25741868
- GABRB1: IAGP from ClinVar PMID:25741868
- BSN: IAGP from ClinVar PMID:25741868
- GABRD: IAGP from ClinVar PMID:25741868; EXP from CTD; IAGP from ClinVar PMID:16199547; 2 more
- KDM6A: IAGP from ClinVar PMID:23076834
- ACSL4: IAGP from ClinVar PMID:25741868
- SLC12A5: EXP from CTD
- THG1L: IAGP from ClinVar PMID:25741868
- KCNH1: IAGP from ClinVar PMID:25741868
- SLC6A8: IAGP from ClinVar PMID:28492532
- CAD: IAGP from ClinVar PMID:25741868
- NARS2: IAGP from ClinVar PMID:25741868
- ZBTB47 (zinc finger and BTB domain containing 47): IAGP from ClinVar PMID:25741868
- IQSEC2: IAGP from ClinVar PMID:21686261; IAGP from ClinVar PMID:25741868
- SCN2A: IAGP from ClinVar; IAGP from ClinVar PMID:18414213; IAGP from ClinVar PMID:23708187; 3 more
- IL1RAPL1: IAGP from ClinVar PMID:25741868
- ALDH7A1: IAGP from ClinVar PMID:19142996
- SNAP25: IAGP from ClinVar PMID:25741868
- RAB27A: IAGP from ClinVar PMID:10835631
- KCNA2: IAGP from ClinVar PMID:25741868
- STX1B (syntaxin 1B): IAGP from ClinVar PMID:25741868
- CREBBP: IAGP from ClinVar PMID:25741868
- SYNGAP1: IAGP from ClinVar; IAGP from ClinVar PMID:25741868
- MAP2K2: IAGP from ClinVar PMID:17366577
- MOCS1: IAGP from ClinVar PMID:25741868
- FCSK: IAGP from ClinVar PMID:25741868
- AGO2: IAGP from ClinVar PMID:25741868
- PAFAH1B1: IAGP from ClinVar PMID:25741868; IAGP from ClinVar PMID:28492532
- SETBP1: IAGP from ClinVar PMID:25741868
- CNKSR2: IAGP from ClinVar PMID:25741868
- CDKL5: IAGP from ClinVar; IAGP from ClinVar PMID:25741868
- LIFR: IAGP from ClinVar PMID:30311386
- ASAH1: IAGP from ClinVar PMID:24164096
- CHRNB2: IAGP from ClinVar PMID:25741868
- AARS1: IAGP from ClinVar PMID:25741868
- WWOX: IAGP from ClinVar PMID:24456803; IAGP from ClinVar PMID:25741868
- SIK1: IAGP from ClinVar PMID:25741868
- CACNA1E: IAGP from ClinVar PMID:25741868
- TBCK: IAGP from ClinVar PMID:25741868
- ATP7B (ATPase copper transporting beta): IAGP from ClinVar PMID:10447265
- RBFOX3: IAGP from ClinVar PMID:16199547; IAGP from ClinVar PMID:17576681; IAGP from ClinVar PMID:25741868; 1 more
- PNKP: IAGP from ClinVar PMID:25741868
- CAPRIN1 (cell cycle associated protein 1): IAGP from ClinVar PMID:25741868
- MEF2C: IAGP from ClinVar PMID:32581362
- SCN8A: IAGP from ClinVar PMID:24888894; IAGP from ClinVar PMID:25741868; IAGP from ClinVar PMID:32581362
- PHGDH: IAGP from ClinVar PMID:14645240; IAGP from ClinVar PMID:25741868
- PRMT7: IAGP from ClinVar PMID:25741868
- UMPS: IAGP from ClinVar PMID:25741868
- GABRA1: IAGP from ClinVar PMID:16199547; IAGP from ClinVar PMID:21703448; IAGP from ClinVar PMID:24623842; 10 more
- NAPA: exacerbates, ISO PMID:26156199
- PPP2R1A: IAGP from ClinVar PMID:25741868
- CTSA: IAGP from ClinVar PMID:25741868
- GABBR2: IAGP from ClinVar PMID:16199547; IAGP from ClinVar PMID:17576681; IAGP from ClinVar PMID:25741868; 2 more
- WDR45: IAGP from ClinVar PMID:23176820
- CACNB4: EXP from CTD PMID:10762541; IAGP PMID:10762541; IAGP from ClinVar PMID:25741868; 5 more
- CEP290: IAGP from ClinVar PMID:25741868; IAGP from ClinVar PMID:28492532
- AVEN: IAGP from ClinVar PMID:25741868
- NEXMIF: IAGP from ClinVar PMID:23615299; IAGP from ClinVar PMID:25741868
- PCDH19: IAGP from ClinVar PMID:25741868
- KCNA1 (potassium voltage-gated channel subfamily A member 1): IAGP from ClinVar; IAGP from ClinVar PMID:25741868
- CASK: IAGP from ClinVar; IAGP from ClinVar PMID:18414213; IAGP from ClinVar PMID:25741868
- PGK1: IAGP from ClinVar PMID:25741868
- SLC25A10: IAGP from ClinVar PMID:25741868
- SLC32A1 (solute carrier family 32 member 1): IAGP from ClinVar PMID:25741868
- PDHA1: IAGP from ClinVar PMID:25741868
- CACNA1H: IAGP from ClinVar PMID:16199547; IAGP from ClinVar PMID:17696120; IAGP from ClinVar PMID:23757202; 7 more
- PTEN: IAGP from ClinVar PMID:25741868
- MTHFR: IAGP from ClinVar PMID:25741868
- SMARCA2: IAGP from ClinVar; IAGP from ClinVar PMID:25741868
- KCNQ5: IAGP from ClinVar PMID:18004376
- SCN1B: IAGP from ClinVar PMID:25741868
- VPS13B: IAGP from ClinVar PMID:15141358; IAGP from ClinVar PMID:25741868
- ATPAF2: IAGP from ClinVar PMID:16199547
- ITSN1: IAGP from ClinVar PMID:25741868
- GABRB3: IAGP from ClinVar PMID:25741868; IAGP from ClinVar PMID:32581362
- EHMT1: IAGP from ClinVar PMID:28492532
- SMC1A: IAGP from ClinVar PMID:25741868
- GAMT: IAGP from ClinVar PMID:15108290
- GRIA3: IAGP from ClinVar PMID:25741868
- CIC: IAGP from ClinVar; IAGP from ClinVar PMID:25741868
- SETD1B: IAGP from ClinVar PMID:25741868
- KCNMA1: IAGP from ClinVar PMID:25741868
- BRAT1: IAGP from ClinVar PMID:22279524
- POLG: IAGP from ClinVar PMID:18546365
- MYT1L: IAGP from ClinVar PMID:25741868
- KCNB1: IAGP from ClinVar PMID:25164438; IAGP from ClinVar PMID:25741868
- CAMK2B: IAGP from ClinVar PMID:25741868
- MTFMT (mitochondrial methionyl-tRNA formyltransferase): IAGP from ClinVar PMID:21907147; IAGP from ClinVar PMID:22499348; IAGP from ClinVar PMID:25741868
- DCX: IAGP from ClinVar; IAGP from ClinVar PMID:11071144
- SPTBN1: IAGP from ClinVar PMID:25741868
- RBFOX1: IAGP from ClinVar PMID:24039908; IAGP from ClinVar PMID:25741868; IAGP from ClinVar PMID:28492532; 3 more
- WDR81: IAGP from ClinVar PMID:32581362
- CLCN2: EXP from CTD
- PIGA: IAGP from ClinVar PMID:25741868
- SLC2A1: IAGP from ClinVar PMID:10980529; IAGP from ClinVar PMID:25741868
- USP25 (ubiquitin specific peptidase 25): IAGP from ClinVar PMID:25741868
- CPT2: IAGP from ClinVar PMID:10090476; IAGP from ClinVar PMID:12673791
- ZC4H2: IAGP from ClinVar PMID:28492532
- TBCE: IAGP from ClinVar PMID:16199547
- CHD2: IAGP from ClinVar PMID:23708187
- ATP2B2: IAGP from ClinVar PMID:25741868
- PIGN (phosphatidylinositol glycan anchor biosynthesis class N): IAGP from ClinVar PMID:16199547; IAGP from ClinVar PMID:25741868
- GABRG2 (gamma-aminobutyric acid type A receptor subunit gamma2): IAGP from ClinVar PMID:25741868
- FASN: IAGP from ClinVar PMID:16199547; IAGP from ClinVar PMID:17576681; IAGP from ClinVar PMID:25741868; 1 more
- SPTAN1: IAGP from ClinVar PMID:28492532
- ANK2: IAGP from ClinVar PMID:25741868
- PAK3: IAGP from ClinVar PMID:25741868
- SCN1A: EXP from CTD PMID:21480876; IAGP from ClinVar; IAGP from ClinVar PMID:16199547; 2 more
- LDLR: IAGP from ClinVar PMID:10735632
- ARHGEF9: IAGP from ClinVar PMID:25741868
- COL4A1 (collagen type IV alpha 1 chain): IAGP from ClinVar PMID:25741868
- HBB: IAGP from ClinVar PMID:15181845
- DYNC1H1: IAGP from ClinVar PMID:18466635
- SP9: IAGP from ClinVar; IAGP from ClinVar PMID:25741868
- MOCS2: IAGP from ClinVar PMID:10053004
- GRIN2A: IAGP from ClinVar PMID:25741868
- MT-TS1 (mitochondrially encoded tRNA serine 1 (UCN)): IAGP from ClinVar PMID:10094190
- KCNQ2: IAGP from ClinVar PMID:20437616; IAGP from ClinVar PMID:24848745; IAGP from ClinVar PMID:25741868; 2 more
- CTNND2: IAGP from ClinVar PMID:25741868
- CNTNAP2: IAGP from ClinVar PMID:28492532

Genes annotated directly: IAGP from ClinVar (17):
ABCB1 ADGRV1 ALG13 ATRX CACNA2D2 CHD8 DEPDC5 DHX9 HUWE1 KCNIP1 KMT2C PGAP2 PORCN SET STAG1 TNK2 USP19

Further genes annotated to more specific terms (14):
- SCN1A-AS1 (SCN1A and SCN9A antisense RNA 1)
- HCN4 (hyperpolarization activated cyclic nucleotide gated potassium channel 4)
- TBC1D24 (TBC1 domain family member 24)
- FMR1 (fragile X messenger ribonucleoprotein 1)
- SLC6A1 (solute carrier family 6 member 1)
- SRGAP2 (SLIT-ROBO Rho GTPase activating protein 2)
- EFHC1 (EF-hand domain containing 1)
- SCN3A (sodium voltage-gated channel alpha subunit 3)
- KMT2B (lysine methyltransferase 2B)
- HCN1 (hyperpolarization activated cyclic nucleotide gated potassium channel 1)
- SCN9A (sodium voltage-gated channel alpha subunit 9)
- ZFHX3 (zinc finger homeobox 3)
- LIMK1 (LIM domain kinase 1)
- ANO4 (anoctamin 4)

Identifier: DOID:9009315
Synonyms: EIG; genetic generalized epilepsy; primary generalized epilepsy
Parent terms: is a generalized epilepsy
Child terms with annotated genes: generalized epilepsy with febrile seizures plus (11); myoclonic-atonic epilepsy (15); idiopathic generalized epilepsy 20 (1); Childhood Absence Epilepsy 6 (1); Idiopathic Generalized Epilepsy 18 (1); Idiopathic Generalized Epilepsy 16 (1); Idiopathic Generalized Epilepsy 19 (1); Idiopathic Generalized Epilepsy 11 (1); Idiopathic Generalized Epilepsy 12 (1); Idiopathic Generalized Epilepsy 13 (1); Idiopathic Generalized Epilepsy 14 (1); Idiopathic Generalized Epilepsy 15 (1); Idiopathic Generalized Epilepsy 5 (1); Idiopathic Generalized Epilepsy 7 (3); Idiopathic Generalized Epilepsy 8 (1); Idiopathic Generalized Epilepsy 9 (1)
